# VMRC-RCW

Organism: Homo sapiens
Source: Enrichr library DepMap CRISPR GeneDependency CellLines 2023
Set type: genes whose CRISPR knockout reduces the fitness of a cancer cell line
Resource: https://depmap.org/

Genes (209):
ACSL3 ADSS2 AKR1B15 ALX3 ARHGAP30 ARHGEF7 ARID2 ASCC3 ASNS ASS1 ATMIN ATP1B3 ATXN10 ATXN7L3 BBLN BCAP31 BET1 BRAT1 BRD2 BRMS1 C2CD4D C2orf69 C9orf78 CA5A CAMLG
CAND1 CARM1 CASC3 CCDC12 CCDC43 CD276 CDC25B CEACAM6 CENPP CHD8 CHST8 CLK2 CNOT9 CPSF7 CREBBP CRYGD CSH2 CTAGE9 DCTN1 DDRGK1 DNAJA1 DNAJB6 DPY30 DROSHA DYNC1LI2
EAF1 EEFSEC EFR3A EIF2AK4 EP300 ESRRA EXOC2 F11R FADD FAM50A FOXO3 FOXO3B GCN1 GET1 GLUL GMNN GOLGA8N GOT2 GPAT2 GPATCH1 GPI GSK3A HAP1 HAPLN2 HAPSTR1
HEXIM1 HJV HMGN1 HNRNPA3 HNRNPUL2 HOXC13 ICE2 IDH3A INS INTS10 INTS14 INTS15 ITGAV ITGB5 JAZF1 KEAP1 KIAA1143 KIF18B KIF2C KLF7 KMT2E KPNA6 KRABD5 KRTAP12-4 LAMTOR4
LENG1 LENG8 LRRC37A2 MACIR MARCHF9 MED10 MIX23 MSN MT1G MTA2 MYRF NAA30 NAA38 NCOA4 NCOA5 NDE1 NFE2L3 NFKBIE NFYA NHERF1 NUP35 NUP58 OGA OLA1 OR4C46
OR4D9 OR4K1 OR4N2 OR6C6 ORC3 PARD3 PARD6B PC PCNP PDCL3 PDS5A PNISR POLR3D POLR3GL POT1 PPY PRAMEF18 PRCC PRDM10 PRKCI PSTK PTBP1 PTGER3 RAB7A RB1CC1
RBM10 RBM33 RELA RHPN1 RILP RNF123 RSPH9 RUNX2 SAP130 SCRT1 SCYL1 SDHAF2 SEPHS2 SLC25A5 SLC38A1 SLC4A5 SMIM3 SMS SNRNP48 SNX27 SOWAHC SREK1 SSBP3 SSX5 STAMBP
TBC1D10B TCERG1 TEKT4 TGFBRAP1 TIPRL TLCD3B TSC1 TSC2 TUSC2 TXNDC17 TXNRD1 UAP1 UBA5 UBE2V1 UBE4B UCHL5 UFC1 UFM1 UPF3B USP1 UXS1 VPS16 VPS39 WAC WBP1L
WDR48 WDR73 XAGE3 ZBTB7A ZC3H13 ZC3H3 ZC3H4 ZFAND5 ZNF638
